Gene set: MP:0002761 abnormal hippocampal mossy fiber morphology
Species: Mus musculus
Database: Enrichr library MGI Mammalian Phenotype 2017
Set type: genes associated with a phenotype

Genes (24):
Cacng2, Chl1, Ckb, Dcx, Fmr1, Gdi1, Kcnj6, Lgi1, Lrrk2, Lyst, Mt3, Nr2e1, Nrp2, Olig3, Plxna2, Plxna3, Plxna4, Ppp3ca, Sema6a, Sema6b, Slc30a3, St8sia2, Tuba1a, Ywhaz
